Organism: Homo sapiens
Source: Harmonizome dataset TargetScan Predicted Nonconserved microRNA Targets
Set type: microRNA
Association: target gene-microRNA associations predicted using nonconserved miRNA seed sequences
Measurement: association by computational motif search

Genes (339):
MEFV, NEBL, SLFN5, DPP4, CYP2S1, DAZL, TGM2, FSHB, CALCOCO1, CCK, LRIT1, USP38, TMEM106A, CAPSL, ZHX1, SEMA5B, ANKRD10, LARP6, HEATR1, ZNF626, SPOCK3, ST8SIA4, UGT8, EDN1, SLC40A1,
HLTF, AIMP1, LINC01600, S100A12, PSMD9, CELF4, SCN8A, PRDM8, CD96, CD22, GALNT3, ZNF407, MED6, BIN2, RERGL, IL5RA, ESCO2, KLF7, NSD2, CCDC70, LMTK1, PAK1, ANO4, TRIM68, USP10,
MIS12, ZNF337, ZMYND8, KMO, ZNF578, L2HGDH, VCF2, PCGF3, DGKG, EXOC4, PRSS8, CCDC88C, GPBP1L1, SNAI3, METTL13, PRTFDC1, ZNF589, MMP3, PFKFB4, TLR8, TRIB1, CCR3, NEUROD2, ACOT13, KCNG4,
GPNMB, PADI4, RNF114, VWA5B2, INTS6, LRBA, CBFB, NFIC, TXNRD3, H1-7, ARHGAP29, IGFL1, PTGER3, HEPH, FAM110C, APMAP, LYRM7, NSUN5, LINGO2, NCAM1, MOG, ZNF93, FKBP10, FNTA, PCM1,
FAM221B, GNB3, RAB3B, DPAGT1, STAU2, OTUB2, ARID3A, TAT, UCK1, GET3, DIRAS2, DLG2, VMA22, POLR1D, ZNF500, OOSP2, MYCBP, ADCY3, GLT1D1, EBP, ARHGEF7, LILRB2, TAC4, MGRN1, PHKA1,
EBF4, SEMA7A, CCDC91, PPP1R1C, NT5DC1, STXBP4, DAB2IP, NYNRIN, CIB4, DDB1, DRC7, C17orf78, DIPK2B, CBX3, CENPM, NHEJ1, CABS1, TSEN15, SLC16A9, FOXN1, CRMP1, SNAP25, RAVER2, ANKRD42, KALRN,
LGI3, SLC10A7, BDKRB2, AXL, PRADC1, PSAPL1, EEF2K, CD177, SNN, TLR9, MYPN, CARMIL1, FBXL20, STXBP5L, MKLN1, ACE2, WAS, CARD11, NRGN, PIEZO2, CACUL1, SMCO4, USP44, CEP57, SOX2,
EEF2KMT, CTNNBIP1, PIK3IP1, ABCG4, CA10, RFX4, MAFK, ZNF70, SNX2, C10orf105, INSYN2B, CACNA1A, ENO4, TIPARP, PRKDC, IREB2, NCDN, HEXIM2, GPR83, COG5, NHLRC1, AHCYL1, ANO7, SACK1C, CARINH,
FAM180A, ZNF343, ZMIZ1, CSF1R, LRCH1, F9, DMD, KIAA1549, CAMKK1, CEP41, ARFGEF3, KLF8, FXN, GAB1, TTC3, TYW1, FAM163B, PPP1R12B, PTPRU, CARD10, LRTM2, ERICH3, MAN2B2, SLC22A5, CLN8,
STAG3L1, CDH12, CMTR2, WDR19, PRKAB1, CADM2, CC2D1A, TCL1B, LILRB3, TYW1B, LRRC27, SIRPB1, CCDC141, ZFP41, IQCJ, CA5B, GPR65, HCN3, P2RX3, ANGEL1, MAOB, PHF6, ZSWIM1, AK5, LONP2,
SOHLH2, ALDH3A2, DNAJC12, PHKA2, NPIPB3, NPIPB5, SPRR3, CCDC169-SOHLH2, AGPAT2, ZBED10P, CAMK1G, METRNL, MYORG, TRIB2, CHRDL1, DTNA, ENTREP1, MSANTD4, SP4, ANKRD27, JMJD8, MRPS23, SSH3, BTN3A2, PARP9,
TXNDC5, MPP2, NPC1L1, C2orf72, IRF2, TFPT, STARD13, TNNI1, RALGAPB, GALK2, SH3BP2, SYT17, BTLA, TSPAN15, ZNF598, JADE3, SELENOV, DMAC2, NOSTRIN, GAPDH, PDS5A, PELI1, ARHGEF37, PHF11, SYT3,
LCLAT1, FKRP, SAP130, POLE4, RTN4RL1, ARHGAP10, UBASH3B, EEF1AKMT3, ADRA1A, HSF2, NAB2, ZNHIT6, KIR2DL4, PRSS12, LTAP1, SLITRK3, HOXC6, MED23, TNFAIP8L2-SCNM1, SCNM1, BICD1, NACC1, SNAP23, SEMA4D, TSHZ3,
ADH6, PCARE, DIRAS1, KCND1, TMEM130, CSN3, NMNAT2, H2AJ, TFCP2, FLRT2, HHIP, CCDC33, CPPED1, TMEM35A

Gene list: hsa-miR-574-5p
Link: http://www.targetscan.org/cgi-bin/targetscan/vert_70/targetscan.cgi?mirg=hsa-miR-574-5p
